Organism: Bos taurus
Source: Gene Ontology annotations
Aspect: biological process
Evidence codes: IBA biological aspect of ancestor; IEA electronic annotation

Genes annotated directly (2):
- HAUS3 (HAUS augmin like complex subunit 3): involved in, IBA
- STIL (STIL centriolar assembly protein): involved in, IBA

Genes annotated directly: involved in, IEA (4):
- GCC2 (GRIP and coiled-coil domain containing 2)
- HAUS2 (HAUS augmin like complex subunit 2)
- NDE1 (nudE neurodevelopment protein 1)
- PAFAH1B1 (platelet activating factor acetylhydrolase 1b regulatory subunit 1)

Further genes annotated to more specific terms (70):
- ARHGEF10 (Rho guanine nucleotide exchange factor 10)
- ARL2 (ADP ribosylation factor like GTPase 2)
- AURKA (aurora kinase A)
- BBS4 (Bardet-Biedl syndrome 4)
- BRCA2 (BRCA2 DNA repair associated)
- C2CD3 (C2 domain containing 3 centriole elongation regulator)
- CCDC61 (coiled-coil domain containing 61)
- CCP110 (centriolar coiled-coil protein 110)
- CDC20B (cell division cycle 20B)
- CEP120 (centrosomal protein 120)
- CEP135 (centrosomal protein 135)
- CEP152 (centrosomal protein 152)
- CEP250 (centrosomal protein 250)
- CEP295 (centrosomal protein 295)
- CEP44 (centrosomal protein 44)
- CEP63 (centrosomal protein 63)
- CEP68 (centrosomal protein 68)
- CEP72 (centrosomal protein 72)
- CEP85 (centrosomal protein 85)
- CETN1 (centrin 1)
- CETN2 (centrin 2)
- CHD3 (chromodomain helicase DNA binding protein 3)
- CHORDC1 (cysteine and histidine rich domain containing 1)
- CKAP5 (cytoskeleton associated protein 5)
- CNTLN (centlein)
- CNTROB (centrobin, centriole duplication and spindle assembly protein)
- CPAP (centrosome assembly and centriole elongation protein)
- CROCC (ciliary rootlet coiled-coil, rootletin)
- CTNNB1 (catenin beta 1)
- DEUP1 (deuterosome assembly protein 1)
- DNM2 (dynamin 2)
- FOXJ1 (forkhead box J1)
- HAUS1 (HAUS augmin like complex subunit 1)
- HAUS4 (HAUS augmin like complex subunit 4)
- HAUS5 (HAUS augmin like complex subunit 5)
- HAUS6 (HAUS augmin like complex subunit 6)
- HAUS7 (HAUS augmin like complex subunit 7)
- HEPACAM2 (HEPACAM family member 2)
- ITGB1BP2 (integrin subunit beta 1 binding protein 2)
- KIAA0753 (KIAA0753)
- MCIDAS (multiciliate differentiation and DNA synthesis associated cell cycle protein)
- NDEL1 (nudE neurodevelopment protein 1 like 1)
- NEK2 (NIMA related kinase 2)
- NIN (ninein)
- NUP62 (nucleoporin 62)
- PARD6A (par-6 family cell polarity regulator alpha)
- PARD6B (par-6 family cell polarity regulator beta)
- PCLAF (PCNA clamp associated factor)
- PCM1 (pericentriolar material 1)
- PDE4DIP (phosphodiesterase 4D interacting protein)
- PLK1 (polo like kinase 1)
- PLK4 (polo like kinase 4)
- POC1B (POC1 centriolar protein B)
- POC5 (POC5 centriolar protein)
- PPP1R12A (protein phosphatase 1 regulatory subunit 12A)
- RBM14 (RNA binding motif protein 14)
- ROCK2 (Rho associated coiled-coil containing protein kinase 2)
- RTTN (rotatin)
- SAC3D1 (SAC3 domain containing 1)
- SASS6 (SAS-6 centriolar assembly protein)
- SDCCAG8 (SHH signaling and ciliogenesis regulator SDCCAG8)
- SEH1L (SEH1 like nucleoporin)
- SGO1 (shugoshin 1)
- SSX2IP (SSX family member 2 interacting protein)
- TUBA1A (tubulin, alpha 1a)
- USP33 (ubiquitin specific peptidase 33)
- UVRAG (UV radiation resistance associated)
- UXT (ubiquitously expressed prefoldin like chaperone)
- WDR62 (WD repeat domain 62)
- XRCC2 (X-ray repair cross complementing 2)

GO term: microtubule organizing center organization
A process that is carried out at the cellular level which results in the assembly, arrangement of constituent parts, or disassembly of a microtubule organizing center, a structure from which microtubules grow.
Identifier: GO:0031023
Synonyms: microtubule organising center organisation
Parent terms: is a microtubule-based process; is a cellular component organization; part of microtubule cytoskeleton organization
Child terms with annotated genes: centrosome cycle (68); ciliary basal body organization (3); centriole assembly (26)
